Gene set: iga glomerulonephritis
Species: Homo sapiens
Database: Harmonizome dataset DISEASES Text-mining Gene-Disease Association Evidence Scores
Description: A chronic form of glomerulonephritis characterized by deposits of predominantly immunoglobulin A in the mesangial area (glomerular mesangium). Deposits of complement C3 and immunoglobulin G are also often found. Clinical features may progress from asymptomatic hematuria to end-stage kidney disease. (Experimental Factor Ontology, EFO_0004194)
Set type: disease
Association: gene-disease associations from automated text-mining of biomedical literature
Measurement: association by text-mining

Genes (195):
CD79A, C1GALT1C1, C1GALT1, ACE, SPG7, SERPINB7, FBXL20, ALB, TGFB1, ST6GALNAC2, PIGA, FN1, HSP90AA1, SCGB1A1, NPHS2, AGT, CFP, C3, CD68, NPHS1, C4A, MUC20, PIGR, SYNPO, HLA-A,
CD4, CFHR5, TFRC, CFHR3, THY1, ICAM1, LYZ, GALNT2, IL6, CFH, PIGN, B2M, NAGA, PCNA, CCL2, GNS, FCAR, FCAMR, PDGFB, MPV17, FANCB, HAVCR1, ACTN4, MPO, CD2AP,
CD300LG, CR1, MIR148B, ZFYVE9, HLA-DQB1, CFHR1, TNF, FDCSP, PRTN3, TNFSF13B, UBE2W, AGTR1, TNFSF13, NKG7, MIR192, IL5RA, HLA-DQB3, UMOD, OTUB1, DDN, PDGFD, ENAH, SDC2, IL1RN, HORMAD2,
NOTO, SERPINB1, SPP1, CD19, TLR9, VWCE, ASGR2, VASN, SELL, INHBA, MN1, MBL2, TNFSF12, ASGR1, IL1B, MLEC, MASP1, IGHV1-2, NPNT, HLA-DRB1, CABIN1, AFM, NPB, COL4A3, SPN,
CFHR2, CSN1S1, F2RL1, IL2, MTMR3, REN, IL2RA, TINAG, SEBOX, FCN2, IGHMBP2, VEGFA, SLC3A1, USP2, TBX1, CD44, HLA-C, NR3C1, CRP, TBXAS1, CMA1, VWF, PLA2R1, MIF, PRAMEF9,
QPRT, AGTRAP, PAGE5, ADD1, TF, CFHR4, ADM, ASCC3, CD59, CYP11B2, ACTB, SPO11, IL10, AKR1C2, ITGAX, TNFRSF6B, OAT, TFR2, RARA, PDGFA, SERPINE1, HPX, MASP2, DCN, ACTG1,
CDSN, MYH9, PSMB9, BEST3, LCN2, CST3, SOD2, PXK, NES, PIAS2, TRPC6, EDN1, APOL1, CFB, CXCL8, WT1, FCRL4, CD5, SELE, DYNLT1, FCN1, VCAM1, IGLL1, ZMIZ1, ERC1,
FUT4, HMOX1, PLA2G7, GLB1, SERPINF2, RND3, CCR5, ACTN1, F5, CXCL13, TJP1, PPIG, NOS3, MIR217, RCC1, UBC, GAPDH, ITGAL, HIPK2, TLR4
